PD227952
Homo sapiens, Probes & Drugs

Targets (4):
- MAPT (microtubule associated protein tau): biochemical pActivity 4.9
- PDLIM7 (PDZ and LIM domain 7): cellular pActivity 4.63
- HTT (huntingtin): biochemical pActivity 6.25
- RORC (RAR related orphan receptor C): biochemical pActivity 5.85
